Gene set: U87MG CENTRAL NERVOUS SYSTEM
Species: Homo sapiens
Database: Enrichr library Cancer Cell Line Encyclopedia
Set type: genes highly expressed in a cancer cell line relative to other lines
Resource: https://portals.broadinstitute.org/ccle/home

Genes (127):
- ADCY8 (adenylate cyclase 8)
- ADGRF4 (adhesion G protein-coupled receptor F4)
- ANKRD35 (ankyrin repeat domain 35)
- APLN (apelin)
- APOH (apolipoprotein H)
- AQP9 (aquaporin 9)
- ARC (activity regulated cytoskeleton associated protein)
- ARHGAP22 (Rho GTPase activating protein 22)
- ARSI (arylsulfatase family member I)
- ATP1A2 (ATPase Na+/K+ transporting subunit alpha 2)
- ATP6V0D2 (ATPase H+ transporting V0 subunit d2)
- BAALC (BAALC binder of MAP3K1 and KLF4)
- BDKRB1 (bradykinin receptor B1)
- C1orf94 (chromosome 1 open reading frame 94)
- C1QTNF1 (C1q and TNF related 1)
- C3AR1 (complement C3a receptor 1)
- CA9 (carbonic anhydrase 9)
- CACNA1A (calcium voltage-gated channel subunit alpha1 A)
- CACNA1C (calcium voltage-gated channel subunit alpha1 C)
- CARS2 (cysteinyl-tRNA synthetase 2, mitochondrial)
- CCDC136 (coiled-coil domain containing 136)
- CCDC30 (coiled-coil domain containing 30)
- CCR1 (C-C motif chemokine receptor 1)
- CD68 (CD68 molecule)
- CFAP96 (cilia and flagella associated protein 96)
- CHI3L1 (chitinase 3 like 1)
- CHRNA9 (cholinergic receptor nicotinic alpha 9 subunit)
- CNGA3 (cyclic nucleotide gated channel subunit alpha 3)
- CORO2B (coronin 2B)
- CSF1R (colony stimulating factor 1 receptor)
- CSF3 (colony stimulating factor 3)
- CSMD2 (CUB and Sushi multiple domains 2)
- CTSK (cathepsin K)
- DGKG (diacylglycerol kinase gamma)
- DOCK3 (dedicator of cytokinesis 3)
- DTNA (dystrobrevin alpha)
- EBF2 (EBF transcription factor 2)
- ETV1 (ETS variant transcription factor 1)
- EVC (EvC ciliary complex subunit 1)
- FHAD1 (forkhead associated phosphopeptide binding domain 1)
- FOXC2 (forkhead box C2)
- FOXL1 (forkhead box L1)
- FPR1 (formyl peptide receptor 1)
- FSHB (follicle stimulating hormone subunit beta)
- GALNT9 (polypeptide N-acetylgalactosaminyltransferase 9)
- GDF5 (growth differentiation factor 5)
- GFPT2 (glutamine--fructose-6-phosphate transaminase 2)
- GGT7 (gamma-glutamyltransferase 7)
- GPR68 (G protein-coupled receptor 68)
- HAS1 (hyaluronan synthase 1)
- HCN2 (hyperpolarization activated cyclic nucleotide gated potassium and sodium channel 2)
- IFITM10 (interferon induced transmembrane protein 10)
- IGFBP1 (insulin like growth factor binding protein 1)
- IL31RA (interleukin 31 receptor A)
- IL36B (interleukin 36 beta)
- IL36RN (interleukin 36 receptor antagonist)
- INKA2 (inka box actin regulator 2)
- INSYN2A (inhibitory synaptic factor 2A)
- IQSEC2 (IQ motif and Sec7 domain ArfGEF 2)
- KCTD4 (potassium channel tetramerization domain containing 4)
- KRT79 (keratin 79)
- LIMK1 (LIM domain kinase 1)
- LINC00460 (long independently transcribed non-coding RNA 460)
- LOC100134259
- LOC100505562
- LOC100505592
- LOC100505702
- LOC100506343
- LOC100506457
- LOC100506974 (uncharacterized LOC100506974)
- LOC100507353
- LOC152742
- LOC283050
- LOC283867
- LRRC15 (leucine rich repeat containing 15)
- MAP1A (microtubule associated protein 1A)
- MIR210HG (MIR210 host gene)
- MMP3 (matrix metallopeptidase 3)
- MPP4 (MAGUK p55 scaffold protein 4)
- MYOZ2 (myozenin 2)
- NDP (norrin cystine knot growth factor NDP)
- NFASC (neurofascin)
- NIM1K (NIM1 serine/threonine protein kinase)
- NRXN2 (neurexin 2)
- OLFML2B (olfactomedin like 2B)
- PALMD (palmdelphin)
- PAMR1 (peptidase domain containing associated with muscle regeneration 1)
- PAPPA2 (pappalysin 2)
- PDE4DIP (phosphodiesterase 4D interacting protein)
- PFKFB4 (6-phosphofructo-2-kinase/fructose-2,6-biphosphatase 4)
- PNLIPRP3 (pancreatic lipase related protein 3)
- PTPRN (protein tyrosine phosphatase receptor type N)
- RAET1E (retinoic acid early transcript 1E)
- RNF112 (ring finger protein 112)
- RSPH9 (radial spoke head component 9)
- SBSN (suprabasin)
- SEMA7A (semaphorin 7A (JohnMiltonHagen blood group))
- SFRP2 (secreted frizzled related protein 2)
- SGCG (sarcoglycan gamma)
- SH3BGR (SH3 domain binding glutamate rich protein)
- SHC3 (SHC adaptor protein 3)
- SHISAL1 (shisa like 1)
- SLC24A2 (solute carrier family 24 member 2)
- SLC35E4 (solute carrier family 35 member E4)
- SPACA6 (sperm acrosome associated 6)
- SPART-AS1 (SPART antisense RNA 1)
- SPATA4 (spermatogenesis associated 4)
- SPTLC3 (serine palmitoyltransferase long chain base subunit 3)
- ST8SIA5 (ST8 alpha-N-acetyl-neuraminide alpha-2,8-sialyltransferase 5)
- SYNDIG1 (synapse differentiation inducing 1)
- SYNPO (synaptopodin)
- TADA3 (transcriptional adaptor 3)
- TCEAL7 (transcription elongation factor A like 7)
- TIMP4 (TIMP metallopeptidase inhibitor 4)
- TMEM255B (transmembrane protein 255B)
- TMPRSS15 (transmembrane serine protease 15)
- TRAV40 (T cell receptor alpha variable 40)
- TREM1 (triggering receptor expressed on myeloid cells 1)
- TSLP (thymic stromal lymphopoietin)
- VAC14 (VAC14 component of PIKFYVE complex)
- VAT1L (vesicle amine transport 1 like)
- WBP2 (WW domain binding protein 2)
- WFDC3 (WAP four-disulfide core domain 3)
- WNT7B (Wnt family member 7B)
- ZNF385D (zinc finger protein 385D)
- ZNF541 (zinc finger protein 541)
- ZP1 (zona pellucida glycoprotein 1)
